# Sdc3

Organism: Mus musculus
Source: miEAA, miRTarBase mature

microRNAs (5):
mmu-miR-136-5p, mmu-miR-149-5p, mmu-miR-340-5p, mmu-miR-541-5p, mmu-miR-7b-5p
